Organism: Homo sapiens
Source: miEAA, miRTarBase mature

microRNAs (1):
hsa-miR-26b-5p

microRNA set: SLC17A6
